negative regulation of innate immune response
Xenopus laevis, Gene Ontology annotations

Any process that stops, prevents, or reduces the frequency, rate or extent of the innate immune response.

Identifier: GO:0045824
Synonyms: down regulation of innate immune response; down-regulation of innate immune response; downregulation of innate immune response
Parent terms: is a negative regulation of response to biotic stimulus; is a negative regulation of defense response; is a negative regulation of response to external stimulus; is a regulation of innate immune response; is a negative regulation of immune response
Regulates: negatively regulates innate immune response
Child terms with annotated genes: negative regulation of type I interferon-mediated signaling pathway (1)
Aspect: biological process
Evidence codes: ISS sequence or structural similarity

Genes annotated directly (1):
- parp1.L (poly(ADP-ribose) polymerase 1 L homeolog): acts upstream of or within, ISS

Further genes annotated to more specific terms (1):
- samhd1.L (SAM domain and HD domain 1 L homeolog)
